Anterior synechiae of the anterior chamber
Homo sapiens, Human Phenotype Ontology gene annotations

Adhesions between the iris and the cornea.

Identifier: HP:0011483
Synonyms: Anterior synechiae; Cornea-iris adhesion; Iridocorneal adhesions; Iridocorneal synechia
Parent terms: is a Anterior chamber synechiae

Genes with this phenotype in their diseases (14):
- ASPH (aspartate beta-hydroxylase): facial dysmorphism-lens dislocation-anterior segment abnormalities-spontaneous filtering blebs syndrome (OMIM:601552, 11/12)
- COL18A1 (collagen type XVIII alpha 1 chain): primary angle-closure glaucoma (OMIM:618880)
- COL8A2 (collagen type VIII alpha 2 chain): Posterior polymorphous corneal dystrophy (ORPHA:98973, occasional)
- CYP1B1 (cytochrome P450 family 1 subfamily B member 1): Peters anomaly (ORPHA:708, very frequent)
- FOXC1 (forkhead box C1): Peters anomaly (ORPHA:708, very frequent)
- FOXE3 (forkhead box E3): Congenital primary aphakia (ORPHA:83461, frequent); Peters anomaly (ORPHA:708, very frequent)
- GRHL2 (grainyhead like transcription factor 2): Posterior polymorphous corneal dystrophy (ORPHA:98973, occasional)
- NOTCH3 (notch receptor 3): autosomal recessive cerebral arteriopathy with subcortical infarcts and leukoencephalopathy 1 (OMIM:621295, 1/11)
- OVOL2 (ovo like zinc finger 2): posterior polymorphous corneal dystrophy 1 (OMIM:122000); Posterior polymorphous corneal dystrophy (ORPHA:98973, occasional)
- PAX6 (paired box 6): Peters anomaly (OMIM:604229); Peters anomaly (ORPHA:708, very frequent)
- PITX2 (paired like homeodomain 2): Peters anomaly (ORPHA:708, very frequent)
- PXDN (peroxidasin): anterior segment dysgenesis 7 (OMIM:269400, 3/7)
- VSX1 (visual system homeobox 1): craniofacial anomalies and anterior segment dysgenesis syndrome (OMIM:614195, 3/3); Posterior polymorphous corneal dystrophy (ORPHA:98973, occasional)
- ZEB1 (zinc finger E-box binding homeobox 1): Posterior polymorphous corneal dystrophy (ORPHA:98973, occasional)
